Organism: Homo sapiens
Source: miEAA, miRWalk GO mature

microRNAs (38):
- hsa-miR-197-3p
- hsa-miR-18a-3p
- hsa-miR-328-3p
- hsa-miR-22-3p
- hsa-miR-124-3p
- hsa-miR-149-5p
- hsa-miR-183-5p
- hsa-miR-103a-3p
- hsa-miR-181a-5p
- hsa-let-7a-5p
- hsa-miR-423-5p
- hsa-miR-99b-3p
- hsa-miR-484
- hsa-miR-21-5p
- hsa-miR-320a-3p
- hsa-miR-24-3p
- hsa-miR-23a-3p
- hsa-miR-1301-3p
- hsa-miR-324-3p
- hsa-miR-760
- hsa-miR-93-5p
- hsa-miR-93-3p
- hsa-miR-615-3p
- hsa-miR-877-3p
- hsa-miR-505-5p
- hsa-miR-744-5p
- hsa-miR-335-5p
- hsa-miR-128-3p
- hsa-miR-98-5p
- hsa-miR-155-5p
- hsa-miR-132-3p
- hsa-miR-92a-3p
- hsa-miR-421
- hsa-let-7c-5p
- hsa-miR-92b-3p
- hsa-miR-26b-5p
- hsa-miR-375-3p
- hsa-miR-218-5p

microRNA set: GO0018208 peptidyl proline modification
